GO term: heme oxygenase (decyclizing) activity
Species: Mus musculus
Database: Gene Ontology annotations
Description: Catalysis of the reaction: heme b + 3 O2 + 3 reduced [NADPH-hemoprotein reductase] = biliverdin + CO + Fe2+ + H+ + 3 H2O + 3 oxidized [NADPH-hemoprotein reductase].
Identifier: GO:0004392
Synonyms: haem oxygenase (decyclizing) activity
Parent terms: is a oxidoreductase activity, acting on paired donors, with incorporation or reduction of molecular oxygen, reduced flavin or flavoprotein as one donor, and incorporation of one atom of oxygen
Aspect: molecular function
Evidence codes: IBA biological aspect of ancestor; IDA direct assay; IEA electronic annotation; IMP mutant phenotype; ISO sequence orthology; ISS sequence or structural similarity

Genes annotated directly (2):
- Hmox1 (heme oxygenase 1): enables, IDA PMID:10559901; IDA (occurs in cytosol) PMID:15081633; IMP (part of heme catabolic process) PMID:9380735; IEA; 3 more
- Hmox2 (heme oxygenase 2): enables, IEA; ISS; IBA; ISO
